Organism: Homo sapiens
Source: GeneSigDB
Tissue: Prostate
Study organism: Human
Platform: affy_HG-U95Av2
Source paper: PMID 12606954, table21

Genes (10):
- ACP3 (acid phosphatase 3)
- CLU (clusterin)
- ELAC2 (elaC ribonuclease Z 2)
- FOLH1 (folate hydrolase 1)
- GDF15 (growth differentiation factor 15)
- PAGE1 (PAGE family member 1)
- PTOV1 (PTOV1 extended AT-hook containing adaptor protein)
- SLC43A1 (solute carrier family 43 member 1)
- STEAP1 (STEAP family member 1)
- TUSC3 (tumor suppressor candidate 3)

Signature: Prostate_Bigler03_12genes
Table 2. All prostate-related genes on HG-U95AV2 Affymetrix oligonucleotide arrays *Fold induction compared with EtOH control.
